Organism: Homo sapiens
Source: Harmonizome dataset GO Biological Process Annotations 2025
Set type: biological process
Association: gene-biological process associations from curated gene annotations
Measurement: association by literature curation

Genes (12):
- HDAC2 (histone deacetylase 2)
- MAPK1 (mitogen-activated protein kinase 1)
- NCOA1 (nuclear receptor coactivator 1)
- NEDD4 (NEDD4 E3 ubiquitin protein ligase)
- PGR (progesterone receptor)
- PHB1 (prohibitin 1)
- SRC (SRC proto-oncogene, non-receptor tyrosine kinase)
- TRERF1 (transcriptional regulating factor 1)
- UBE3A (ubiquitin protein ligase E3A)
- UBR5 (ubiquitin protein ligase E3 component n-recognin 5)
- WBP2 (WW domain binding protein 2)
- ZDHHC7 (zDHHC palmitoyltransferase 7)

Gene set: progesterone receptor signaling pathway
Any series of molecular signals generated as a consequence of a progesterone binding to its receptor. (Gene Ontology, GO_0050847)
Link: http://amigo.geneontology.org/amigo/term/GO:0050847
